Organism: Homo sapiens
Source: Harmonizome dataset HPO Gene-Disease Associations
Set type: phenotype
Association: gene-phenotype associations by mapping disease genes to disease phenotypes
Measurement: association by data aggregation

Genes (22):
KRAS CLCN5 ALPL EHHADH FAH VDR OCRL SLC34A3 CYP2R1 BAAT SLC4A1 HRAS TJP2 ENPP1 FGF23 EPHX1 CYP27B1 ABCC6 CTNS PHEX DMP1 SLC34A1

Gene set: rickets
A bone remodeling disease that has_material_basis_in a vitamin D deficiency in children which results_in softening and deformity located_in bone. (Experimental Factor Ontology, EFO_0005583)
Link: http://compbio.charite.de/hpoweb/showterm?id=HP:0002748
